Relations of Homo sapiens RP9 in curated interaction databases, through Pathway Commons

RP9 interacts with ANAPC15 (BioGRID) [PMID 33961781]; ANKRD50 (BioGRID) [PMID 33961781]; AP1M1 (IntAct/BioGRID) [PMID 32296183]; APP (BioGRID) [PMID 21832049]; ARGLU1 (IntAct) [PMID 30698747]; ATG16L1 (BioGRID) [PMID 30196744]; BACE2 (BioGRID) [PMID 33961781]; BYSL (IntAct/BioGRID) [PMID 32296183]; C1orf226 (BioGRID) [PMID 33961781]; C1orf35 (IntAct/BioGRID) [PMID 32296183]; CAPN1 (IntAct/BioGRID) [PMID 28514442, 33961781]; CBX3 (BioGRID) [PMID 34079125]; CCNF (BioGRID) [PMID 36114006]; CFTR (IntAct) [PMID 29924966]; CIR1 (BioGRID) [PMID 15652350, 33961781]; CIT (BioGRID) [PMID 31586073]; COL8A1 (BioGRID) [PMID 33961781]; CSNK2A1 (BioGRID) [PMID 33961781]; CSNK2A2 (BioGRID) [PMID 33961781]; CSNK2B (BioGRID) [PMID 33961781]; CYCS (BioGRID) [PMID 33961781]; DDA1 (BioGRID) [PMID 37689310]; DDX23 (BioGRID) [PMID 34079125]; DUSP6 (IntAct/BioGRID) [PMID 31980649]; EHHADH (BioGRID) [PMID 33961781].
RP9 interacts with EPB41L5 (BioGRID) [PMID 33961781]; EZH1 (BioGRID) [PMID 33961781]; FAM83B (BioGRID) [PMID 35831314]; FBL (BioGRID) [PMID 34079125]; FGF12 (IntAct/BioGRID) [PMID 32296183]; FOLR1 (BioGRID) [PMID 34185411]; FTL (BioGRID) [PMID 33961781]; FYN (IntAct/BioGRID) [PMID 31980649]; GAGE5 (BioGRID) [PMID 33961781]; GNL2 (BioGRID) [PMID 33961781]; H2AJ (BioGRID) [PMID 33961781]; H2BC10 (BioGRID) [PMID 34079125]; H2BC4 (BioGRID) [PMID 34079125]; H2BC6 (BioGRID) [PMID 34079125]; H2BC7 (BioGRID) [PMID 34079125]; H2BC8 (BioGRID) [PMID 34079125]; IFI16 (BioGRID) [PMID 33961781]; IFI27L1 (BioGRID) [PMID 33961781]; IFI6 (BioGRID) [PMID 33961781]; INO80E (BioGRID) [PMID 33961781]; JMJD6 (BioGRID) [PMID 33961781]; JPH3 (BioGRID) [PMID 33961781]; KRTAP19-7 (BioGRID) [PMID 33961781]; LBH (BioGRID) [PMID 33961781]; LCK (IntAct/BioGRID) [PMID 31980649].
RP9 interacts with LINC02910 (BioGRID) [PMID 33961781]; LMNA (BioGRID) [PMID 32344865]; MALL (BioGRID) [PMID 33961781]; MMAB (BioGRID) [PMID 35831314]; MYC (BioGRID) [PMID 35013218]; MYCN (BioGRID) [PMID 35013218]; NBR1 (BioGRID) [PMID 33545068]; NIFK (BioGRID) [PMID 34079125]; NKAPD1 (IntAct/BioGRID) [PMID 32296183]; NOP56 (BioGRID) [PMID 34079125]; NOS1AP (BioGRID) [PMID 33961781]; NR2C2 (BioGRID) [PMID 30463901]; NTRK1 (BioGRID) [PMID 25921289]; NXF1 (BioGRID) [PMID 29395067]; OFD1 (IntAct/BioGRID) [PMID 26638075]; OPTN (BioGRID) [PMID 33545068]; OTUB1 (IntAct/BioGRID) [PMID 26752685]; POC5 (IntAct) [PMID 35709258]; PPP2CA (IntAct/BioGRID) [PMID 26496610]; PSME3 (BioGRID) [PMID 29934401]; PTP4A3 (BioGRID) [PMID 33961781]; RIPK1 (IntAct/BioGRID) [PMID 31980649]; RNF113A (BioGRID) [PMID 35819319]; RPL31 (BioGRID) [PMID 34079125]; SAA1 (BioGRID) [PMID 33961781].
RP9 interacts with SDCBP (IntAct/BioGRID) [PMID 32296183]; SERF2 (BioGRID) [PMID 33961781]; SH3BGRL (BioGRID) [PMID 33961781]; SIRT2 (BioGRID) [PMID 33961781]; SLC16A11 (IntAct) [PMID 28666119]; SLITRK2 (BioGRID) [PMID 33961781]; SNRNP40 (BioGRID) [PMID 37689310]; SPCS1 (BioGRID) [PMID 33961781]; SREK1IP1 (IntAct/BioGRID) [PMID 32296183]; SRSF1 (IntAct) [PMID 15652350]; SUMO1 (BioGRID) [PMID 33961781]; TAX1BP1 (BioGRID) [PMID 33545068]; TCEAL7 (BioGRID) [PMID 33961781]; TMEM14B (BioGRID) [PMID 33961781]; TMSB4Y (BioGRID) [PMID 33961781]; TOLLIP (BioGRID) [PMID 33545068]; TPX2 (BioGRID) [PMID 33961781]; TUBA8 (BioGRID) [PMID 33961781]; U2AF1 (BioGRID/HPRD) [PMID 15474994]; UQCR11 (BioGRID) [PMID 33961781]; USP54 (BioGRID) [PMID 33961781]; VANGL1 (BioGRID) [PMID 33961781]; VANGL2 (BioGRID) [PMID 33961781]; VCP (BioGRID) [PMID 36300783]; ZC3H14 (BioGRID) [PMID 33961781].
RP9 interacts with ZRANB1 (BioGRID) [PMID 35944360].